Organism: Homo sapiens
Source: Enrichr library Rare Diseases AutoRIF ARCHS4 Predictions
Set type: genes associated with a disease
Resource: https://amp.pharm.mssm.edu/geneshot/

Genes (200):
ABCD1, ACOD1, ACP5, ACSL1, ADA2, ADGRE2, ADORA2A, ADPRH, AMPD3, AP5B1, APOBR, ARAP1, BCL3, C1QA, C1QC, C3AR1, C5AR1, CAPG, CASP5, CCL3L3, CCR1, CCR5, CCRL2, CD14, CD163,
CD274, CD4, CD40, CD68, CEBPB, CH507-9B2.1, CHMP4B, CMPK2, CREG1, CSF1R, CTSB, CTSD, CTSH, CTSS, CTSZ, CXCL16, CXCL3, CYBA, CYTH4, DHX58, DRAM1, EFHD2, EHD1, ELF4, ELL,
EMILIN2, EPSTI1, FCER1G, FCGRT, FLVCR2, FOLR2, FTL, GAA, GBP1, GBP2, GM2A, GNAI2, GPR132, GPR84, GRAMD1A, GRINA, GRN, HCK, HELZ2, HLA-A, ICAM1, IER3, IFI30, IFI35, IFIH1,
IFIT2, IFIT3, IFNGR2, IL10RA, IL15RA, IL1RN, IL27, IRAK2, IRF5, IRF7, ITGAX, KCNN4, LACTB, LAMP1, LAP3, LAPTM5, LGALS9, LGMN, LILRB1, LILRB2, LILRB3, LILRB4, LILRB5, LITAF, LYN,
MAN2B1, MAPKAPK2, METRNL, MGAT1, MMP19, MMP9, MOB3C, MSC, MVP, MX1, MX2, MYO9B, NCF2, NFKB1, NFKB2, NFKBIE, NINJ1, NIPAL4, NOD2, NPL, NUCB1, OAS1, OAS2, OASL, OGFR,
OSCAR, PARP10, PARP12, PFKFB3, PIK3AP1, PIK3R5, PILRA, PIM3, PLAUR, PLEKHM2, PLEKHO1, PLEKHO2, PML, PPP1R18, PRKCD, PSAP, PTPN1, RAB20, RAB35, RAB7B, RAPGEF1, RELB, RHOG, RIPK1, RNF19B,
RPS6KA1, RSAD2, SBNO2, SECTM1, SIGLEC1, SIGLEC9, SIRPA, SLAMF1, SLAMF7, SLC15A3, SLC2A6, SLC43A2, SOCS1, SOCS3, SOD2, SPHK1, SPI1, SQOR, SRC, STAB1, STAT5A, STAT6, STK40, STX11, STXBP2,
TAP1, TCIRG1, TGFB1, THEMIS2, TICAM1, TLR2, TMBIM1, TMEM127, TNF, TNFAIP2, TNFRSF14, TNFRSF1B, TNIP1, TOM1, TRAF1, TRIM25, TRIP10, TYMP, TYROBP, UNC93B1, VASP, VAV1, VSIG4, ZC3H12A, ZNFX1

Gene list: Viral hemorrhagic fever
